Disease: appendiceal neoplasm
Species: Rattus norvegicus
Database: Alliance of Genome Resources disease annotations
Description: Tumors or cancer of the APPENDIX.
Identifier: DOID:11240
Synonyms: appendiceal neoplasms; appendix neoplasm; neoplasm of appendix
Parent terms: is a intestinal benign neoplasm; is a Cecal Neoplasms
Evidence codes: IEA electronic annotation

Associated genes (2):
- Daxx (death-domain associated protein): implicated via orthology, IEA based on DAXX (Hsa)
- Nap1l1 (nucleosome assembly protein 1-like 1): marker via orthology, IEA based on NAP1L1 (Hsa)
